Organism: Rattus norvegicus
Source: Rat Genome Database disease ontology annotations
Evidence codes: ISO sequence orthology

Genes annotated directly (1):
- Thap11 (THAP domain containing 11): ISO from OMIM

Disease: Methylmalonic Aciduria and Homocystinuria, cblL Type
An autosomal recessive metabolic disorder with onset of symptoms in infancy characterized by neurologic features, including seizures and profoundly impaired neurodevelopment. Caused by homozygous mutation in the THAP11 gene on chromosome 16q11.
Identifier: DOID:9009144
Synonyms: MAHCL
Parent terms: is a Methylmalonic Aciduria and Homocystinuria
